glycine betaine transport
Pseudomonas aeruginosa PAO1, Gene Ontology annotations

The directed movement of glycine betaine, N-trimethylglycine, into, out of or within a cell, or between cells, by means of some agent such as a transporter or pore.

Identifier: GO:0031460
Synonyms: N-trimethylglycine transport
Parent terms: is a amino-acid betaine transport
Aspect: biological process
Evidence codes: IBA biological aspect of ancestor; IDA direct assay; IEA electronic annotation; IMP mutant phenotype; ISS sequence or structural similarity

Genes annotated directly (13):
- PA1540 (multidrug efflux system protein MdtI): involved in, IBA
- PA1541 (drug efflux transporter): involved in, IBA
- PA3236 (glycine betaine-binding protein): involved in, IMP PMID:19919675
- PA3888 (ABC transporter permease): involved in, IEA; ISS PMID:17660277
- PA3889 (ABC transporter): involved in, ISS PMID:17660277
- PA3890 (ABC transporter permease): involved in, IBA; IEA; ISS PMID:17660277
- PA3891 (ABC transporter ATP-binding protein): involved in, IDA PMID:17660277; IEA
- PA4990 (SMR multidrug efflux transporter): involved in, IBA
- PA5095 (ABC transporter permease): involved in, IBA; IEA
- PA5291 (choline transporter): involved in, IDA PMID:18156257
- PA5376 (ABC transporter ATP-binding protein): involved in, IDA PMID:19919675; IDA PMID:21478341
- PA5377 (ABC transporter permease): involved in, IDA PMID:19919675; IDA PMID:21478341; IBA; IEA
- PA5378 (hypothetical protein): involved in, IDA PMID:19919675; IDA PMID:21478341

Genes annotated directly: involved in, IEA (4):
PA2761, PA5094, PA2762, sdaB
